Organism: Mus musculus
Source: Mouse Genome Informatics, Mammalian Phenotype annotations of single-gene genotypes

Genes whose perturbation gives this phenotype (26):
- Cckbr (cholecystokinin B receptor): Cckbr<tm1Tom>/Cckbr<tm1Tom> PMID:8876222
- Chuk (conserved helix-loop-helix ubiquitous kinase): Chuk<tm1Ver>/Chuk<tm1Ver> PMID:10346820
- Dagla (diacylglycerol lipase, alpha): Dagla<tm1a(EUCOMM)Wtsi>/Dagla<tm1a(EUCOMM)Wtsi>
- Dh (dominant hemimelia): Dh/Dh PMID:14444358; Dh/Dh<+> PMID:14444358
- Ercc5 (excision repair cross-complementing rodent repair deficiency, complementation group 5): Ercc5<tm1Shm>/Ercc5<tm1Shm> PMID:10022922
- Fgf10 (fibroblast growth factor 10): Fgf10<tm1Ska>/Fgf10<tm1Ska> PMID:11062007
- Fgfr2 (fibroblast growth factor receptor 2): Fgfr2<tm1.1Dsn>/Fgfr2<tm1.1Dsn> PMID:10631169
- Fut1 (fucosyltransferase 1): Fut1<tm1b(KOMP)Wtsi>/Fut1<tm1b(KOMP)Wtsi>
- Gnptab (N-acetylglucosamine-1-phosphate transferase, alpha and beta subunits): Gnptab<em1(IMPC)Mbp>/Gnptab<+>
- Hectd3 (HECT domain E3 ubiquitin protein ligase 3): Hectd3<tm1(NCOM)Cmhd>/Hectd3<tm1(NCOM)Cmhd>
- Hes1 (hes family bHLH transcription factor 1): Hes1<tm1Fgu>/Hes1<tm1Fgu> PMID:10615124
- hph1 (hyperphenylalaninemia 1): hph1/hph1 PMID:15144277
- Keap1 (kelch-like ECH-associated protein 1): Keap1<tm1Mym>/Keap1<tm1Mym> PMID:14517554
- Lama3 (laminin, alpha 3): Lama3<tm1Crt>/Lama3<tm1Crt> PMID:10366601
- Lhcgr (luteinizing hormone/choriogonadotropin receptor): Lhcgr<tm1(KOMP)Vlcg>/Lhcgr<tm1(KOMP)Vlcg>
- Neurog3 (neurogenin 3): Neurog3<tm1(EGFP)Khk>/Neurog3<tm1(EGFP)Khk> PMID:12080087
- Nfkb2 (nuclear factor of kappa light polypeptide gene enhancer in B cells 2, p49/p100): Nfkb2<tm1Brv>/Nfkb2<tm1Brv> PMID:9314550
- Pabir2 (PABIR family member 2): Pabir2<em1(IMPC)Ccpcz>/Y
- Pepd (peptidase D): Pepd<tm1b(KOMP)Wtsi>/Pepd<tm1b(KOMP)Wtsi>
- Rdh10 (retinol dehydrogenase 10 (all-trans)): Rdh10<trex>/Rdh10<trex> PMID:17473173
- Sgta: Sgta<tm1.1Drmcr>/Sgta<+> PMID:27358191
- Shh (sonic hedgehog signaling molecule): Shh<tm1Amc>/Shh<tm1Amc> PMID:15829524
- Snord116: Snord116<tm1.1Uta>/Snord116<+>
- Sox11 (SRY (sex determining region Y)-box 11): Sox11<tm1Weg>/Sox11<tm1Weg> PMID:15254231
- Tns3 (tensin 3): Tns3<Gt(XK294)Byg>/Tns3<Gt(XK294)Byg> PMID:15733665
- Ulk4 (unc-51-like kinase 4): Ulk4<tm1a(KOMP)Wtsi>/Ulk4<tm1a(KOMP)Wtsi> PMID:27445138

Further genes annotated to more specific terms (3):
- Dhrs7b (dehydrogenase/reductase 7B)
- Greb1l (growth regulation by estrogen in breast cancer-like)
- Pbx1 (pre B cell leukemia homeobox 1)

Phenotype: small stomach
reduced size of the stomach
Identifier: MP:0002691
Synonyms: decreased stomach size
Parent terms: is a abnormal stomach morphology
Child terms with annotated genes: stomach hypoplasia (3)
